Term: melorheostosis
Species: Homo sapiens
Database: DISEASES (Jensen lab), knowledge channel; confidence from 1 to 5
Description: An osteosclerosis that has material basis in a mutation of the LEMD3 gene which results in a hyperdense bony cortex.
Identifier: DOID:4253
Synonyms: MEL; Melorheostoses; MELORHEOSTOSIS, ISOLATED; MELORHEOSTOSIS, ISOLATED, SOMATIC MOSAIC; Melorheostosis of Leri
Parent terms: is a osteosclerosis

Genes annotated directly (1):
- MAP2K1 (mitogen-activated protein kinase kinase 1): confidence 5, MedlinePlus
